# Meier-Gorlin syndrome 5

Organism: Danio rerio
Source: Alliance of Genome Resources disease annotations
Evidence codes: IEA electronic annotation

A Meier-Gorlin syndrome that has material basis in homozygous or compound heterozygous mutation in the CDC6 gene on chromosome 17q21.

Associated genes (1):
- cdc6 (cell division cycle 6 homolog (S. cerevisiae)): implicated via orthology, IEA based on CDC6 (Hsa)

Identifier: DOID:0080516
Synonyms: MGORS5
Parent terms: is a autosomal recessive disease; is a Meier-Gorlin syndrome
